Transcription factor: ZNF880 (zinc finger protein 880)
Species: Homo sapiens
Database: ChEA3 tissue library, liver
Content: genes co-expressed with the factor in samples of this tissue

Co-expressed genes (300):
ZNF701, ZNF468, ZNF28, ZNF836, ZNF610, ZNF677, ZNF14, ZNF737, SPINT2, ZNF321P, ANXA3, ZNF528, ARPC2, TMSB15B, TMEM216, ZNF600, DRAM2, ZNF93, PRSS8, RAB25, ZNF256, AP1M2, PFDN1, ZNF816, LDAF1,
STARD3NL, CRYZL1, LGALS3, GNAI3, SLC37A3, RCN2, UBE2A, BTG3, COPS8, FUNDC1, SRI, ZNF430, TM2D1, ANXA2, CLIC1, ZFP82, ZNF432, FAM218A, ING2, ZNF766, ZNF606, UBC, DUSP11, ZNF702P, TMBIM1,
TMEM165, OVOL1, SLC25A24, YIPF5, SERTAD3, SH3GLB1, TMED3, ARL6IP6, ZNF286A, MTF2, MCU, ENOPH1, ATP6AP2, SPTLC1, SMAP1, CLDN7, ZNF630, PPP2R1A, SLC9A2, YWHAZ, BTBD10, ZNF260, ZNF626, C1orf52, ZNF565,
CLDN4, KRT19, DYNLT1, ZNF135, RAB9A, H3-3B, GLRB, CNOT8, DUSP18, GRHL3, RTCA, NEDD1, ZNF738, PREP, FHL2, HDAC2, WDFY1, ARHGAP8, LAMTOR3, VDAC2, GLMN, MSX2, TCEAL8, ANKMY2, KYAT3,
BSPRY, ZNF253, SLC35E4, GTF2A2, TMEM68, ACTR8, SLC44A4, ZNF567, AACS, CDK7, ZNF649, ZNF708, B3GALT4, PAPSS1, ZNF611, ATP6V1G1, FUT2, CDC42EP2, CAPZA1, TNFRSF10C, FABP5, TMPRSS4, YTHDF2, ZSCAN12, CNEP1R1,
RBM18, F3, TMEM54, TAX1BP3, PPIL4, VRK2, PRSS16, FXYD3, LINC02210, ANXA2P2, PPP3CA, ZNF134, COPS4, ZDHHC13, FNBP1L, BCL10, TMEM87A, CSTPP1, RHBDF1, ARHGDIG, RNF141, SFR1, TMC7, ANXA1, GRSF1,
PTPRR, SNX7, AP1S3, PRMT2, S100A10, ZFP28, FDFT1, DSTN, ZNF518B, VPS4B, SARNP, SINHCAF, ANKRA2, HPCA, MACIR, SLC35F2, SDCBP, CLIC3, ARPC3, S100A11, MAP9, CDS1, TMEM87B, RSPRY1, ZNF714,
NIPSNAP2, UNC93B2, CHMP2B, ANKRD22, TVP23B, SLC9A1, P4HA2, ZUP1, MAP1LC3B, KDF1, RARS2, DGKA, PTTG1IP, GNG5, HSF2, GPA33, SDR16C5, TSEN34, C4orf46, SERPINB5, CD164, RPS11P5, PPP2R3A, ZNF215, SULT2B1,
ZNF669, AL513412.1, MALL, RHOC, MAGED2, CD9, KDM5B, ZNF229, DUSP12, C6orf132, PRKCG, COX19, CCNJL, SLC44A2, THAP1, SMAGP, HMGN4, ZNF416, EXOC1, ZNF90, MMP28, ZNF43, TAF7, SNRNP27, SELENOW,
TUSC3, S100A6, ZNF354A, NEFL, NUDT11, COMMD2, RUNDC1, NCBP2, OSTF1, GNPDA2, ZC2HC1A, HMGN1, TSPAN13, RP11-255H23.2, UBE2E3, JKAMP, CHMP1B, BEX4, FBLIM1, ZNF681, FBXL2, G3BP2, DCUN1D5, SLC37A1, TIMM22,
UBA3, CCDC160, SNX32, AC002398.9, CFL1, ADAM10, C1orf210, GSTP1, VPS35, CHMP4C, TNFRSF6B, TSPAN3, METTL9, SANBR, LRATD1, RALB, EPN3, CASP3, ASPHD2, SLC35E1, SYPL1, MTMR2, DDX20, ZNF85, ZNF17,
ZNF350, RP11-366M4.11, PCDHA3, PRR15L, ZNF426, ZNF776, PRELID2, ZNF83, NECAB1, TTC9C, TCEAL9, ENPP5, VMA22, NSMAF, GJB5, CEP89, POLR2G, SMIM30, SERPINB6, TMSB4X, SAMTOR, RNF4, COX6B2, DHX32, AVL9
